Organism: Homo sapiens
Source: Probes & Drugs

Targets (14):
- ALDH1A1 (aldehyde dehydrogenase 1 family member A1): biochemical pActivity 4.5
- ATG4B (autophagy related 4B cysteine peptidase): biochemical pActivity 5.02
- CASP3 (caspase 3): biochemical pActivity 6.03
- L3MBTL1 (L3MBTL histone methyl-lysine binding protein 1): biochemical pActivity 4.55
- NFKB1 (nuclear factor kappa B subunit 1): biochemical pActivity 5.5
- NFKB2 (nuclear factor kappa B subunit 2): biochemical pActivity 5.5
- NPC1 (NPC intracellular cholesterol transporter 1): biochemical pActivity 6.05
- PHKA2 (phosphorylase kinase regulatory subunit alpha 2): biochemical pActivity 4.8
- PLA2G1B (phospholipase A2 group IB): biochemical pActivity 5.19
- RAB9A (RAB9A, member RAS oncogene family): biochemical pActivity 6.25
- RELA (RELA proto-oncogene, NF-kB subunit): biochemical pActivity 5.5
- SENP6 (SUMO specific peptidase 6): biochemical pActivity 5.71
- SENP7 (SUMO specific peptidase 7): biochemical pActivity 6.2
- SENP8 (SUMO peptidase family member, NEDD8 specific): biochemical pActivity 5.95

Compound: PD228739
